# hsa-miR-4698

Organism: Homo sapiens
Source: Harmonizome dataset TargetScan Predicted Nonconserved microRNA Targets
Set type: microRNA
Association: target gene-microRNA associations predicted using nonconserved miRNA seed sequences
Measurement: association by computational motif search

Genes (880):
NEDD4, UTS2B, RDM1, DACH2, TSHB, LCORL, LAMA1, ZSCAN20, TMEM161B, DNAH5, PTPN20, KL, IL26, LSM3, GPR65, RCC1, ANO5, CEP57L1, ACTR2, MCUB, GSN, DMD, ARMC9, CMPK2, GGCT,
RPS20, ACAT1, GSKIP, CLN8, AKR1C2, RNF187, CCL18, RANBP3L, VPS13C, SGTB, C1orf210, ZRANB3, CFAP52, JPT1, FSTL4, MAP3K7, KRABD1, SEM1, MOCS2, AKR1C3, TRPC1, AMZ2, KIDINS220, MOGS, PTPRZ1,
DSG3, FAM20A, AKR1C1, CEP70, MAP7, PCDHA2, PCDHA3, LBR, PLCL1, DNAJB11, CHEK1, SLC16A7, PCDHA1, DGUOK, PSPC1, PCDHA9, MRPL42, NAP1L5, ZNF136, PRIM2, NEDD9, ZNF181, NAV3, OGN, PCDHA8,
ZNF28, PCDHA5, NR2E1, ZNF860, PCDHA6, PCDHA10, PCDHA11, PCDHA12, PCDHA13, PCDHA7, DENND1B, PCDHA4, LECT2, SELENOV, PIN4, ZNF302, EI24, ESCO2, CNPY1, CIRBP, ASB16-AS1, DR1, SFSWAP, ISX, CLDN16,
PCDHAC1, PCDHAC2, OBI1, ZNF765, VGLL3, GOPC, ZNF394, PRR27, CRIM1, SOX30, LHFPL6, DEFB132, TAFA1, ZNF512, NKTR, ERBB3, GSTT1, F9, CRIPT, KIAA0408, DDIAS, ASB3, OSTF1, GAB3, ZNF468,
ASH2L, TET2, UBQLN1, SNRNP40, COBL, CARD14, CDC40, MPLKIP, B4GALT4, RDX, AUTS2, ZNF92, RNF152, UGT2B17, RAB12, SECISBP2L, CKAP2, PDE6H, DCLK3, CCN3, DFFB, CASP4, CALHM4, THEM4, FAM216B,
FAM117B, PLS3, SLC35B3, GPM6B, MYC, FBXO22, DBR1, DDX17, STOM, DPP8, PRAMEF1, AXIN2, HPS5, RRM2B, ZNF761, DCHS2, TIAL1, RTP4, FAM181B, MACROH2A2, DUSP1, MAP3K20, FPGT, LRRFIP2, CAPRIN1,
TRA2A, PPCS, ICE1, SOD2, RPS6KA6, TAB3, KCNT2, HSP90AB1, CDK17, MTMR10, MDM2, ARRDC4, ARPC5, CDC50A, OPA1, LOC391003, MIF4GD, RHOQ, TEPSIN, CASP3, ATP8A1, FHL5, CCDC88A, DDX60, CTR9,
C14orf39, NDUFA5, ABCA12, ZDHHC6, MRO, ENKD1, GABPB1, POLR1C, VSX1, ADH7, PPP1R12A, KCTD3, CEP55, MAGED4, ESCO1, EHBP1, DYRK2, ARL6, PRAMEF19, ZNF547, ARHGAP40, SLITRK2, PDHX, GOLGA6L6, JADE3,
PABPC5, MSR1, ITM2A, MAGED4B, SSRP1, MNDA, TYW3, CDH13, TMEM170A, WDR33, OXR1, SAMSN1, CAPZA2, PDK3, RAD51B, NUAK1, SNU13, KLHL4, HEATR5A, IFNA16, PABPC4L, GOLGA6L1, CDK1, SLC19A4P, ARGLU1,
UFM1, KRTAP4-8, USP30, MAP4, CSTF2T, CHRM5, PAFAH1B2, FAM47E, ZNF554, PRR18, GNPDA1, FBXO48, ANKRD10, ZNF333, SMC6, ZBTB20, LAMB1, BZW1, FLT1, EPB41L5, PHF11, AHCYL1, BTBD10, CAPN3, RAG1,
HAT1, C17orf78, CSN1S1, ALG1, MON2, F3, TMEM14EP, ABI3BP, APRG1, SIPA1L2, KRTAP3-1, RALA, LPAR6, RNF146, ART3, CIAO2B, DCLK1, DPM1, SLC6A15, ECT2L, SERPINH1, TBPL1, TMEM65, IBA57, APC,
HOOK3, SRSF2, PDCL3, ANKRD26, AMBRA1, NAB1, CCNB1, C12orf75, RFK, CRLF3, CTNS, MAT2B, ST13, ZNF135, ZNF705D, LSM6, ADH6, TRIM59, CSNK1G3, MTRF1L, SF3B1, ERC2, CXCL17, CFAP20DC, THAP5,
RADX, SATB1, KANSL2, SPOCK3, CCDC89, ASB15, NAALADL2, CHST9, TCEA1, CABCOCO1, CHML, SPTA1, PCDHB3, PRPS2, ALB, GET1, INTS6, CTHRC1, FMO5, TUSC3, KIAA1143, IFIT5, RAD21, FDFT1, RIMKLA,
CDC7, GNL3L, CGGBP1, MRPS14, GXYLT1, COX16, TJP2, SNX1, TMEM236, WDR72, CTTNBP2, C1orf141, TDRD5, ZXDA, DEPTOR, STK26, CLSTN1, CLDN23, MXD1, TMX1, IL17RB, ASAH1, HADH, LAMP2, ATAD2,
SYNJ2BP-COX16, NUDT12, ZBTB49, ZNF354C, GK5, PPP3R2, RNASEL, PRKAA1, ELMOD2, FRA10AC1, SEPHS2, LEAP2, ZNF501, FBXL6, PSIP1, ARL5A, NMU, LYRM2, TEX9, MTX3, PDS5B, GJB2, PM20D2, YME1L1, SLC30A9,
ZDHHC2, MIER1, KRT23, TMEM14A, E2F8, SYT16, FSTL5, AFM, IL25, SEC61A2, WDFY3, FZD6, MS4A7, C5orf46, EIF3E, SLC14A1, ZNF704, AMER2, ZNF641, SH2D4B, PTGR2, MRPL47, COPS8, ARHGAP28, ECRG4,
SULF2, P2RY13, CTTNBP2NL, PHF20, HNRNPF, WFDC13, GCM2, KIF26B, GPR45, FAT4, DOCK10, NIPAL3, IFT38, DSTYK, ATP1B3, STRN3, RPP30, MORC3, FBXO30, ZNF680, SYNPR, TDRD9, TMEM182, SYT10, PARP14,
TBC1D23, TRIM45, ZBTB38, BAG4, MGST1, SMURF2, ZNF681, CEP83, UBE2D1, KCNV1, OR11A1, SERPINA5, POLR2M, CRHR2, RPS27, MKRN2, ZSCAN12, PIGY, ZBTB11, PGCKA1, RPL4, PRKAG2, CYS1, TREM1, S1PR1,
LRRC58, EPC1, EFHC2, CYP4V2, EIF1B, RFX7, ZNF80, TIFA, NUP54, B2M, SAMTOR, FAM162B, AMIGO2, PTPRQ, MEST, PLEKHA3, DIP2A, BEND2, DGKG, ZNF567, SOBP, ERF, GNAL, ELOVL7, LIN54,
GBP4, MICU3, API5, XPC, MAPK6, EMD, SRP19, TRMT61B, SKA1, ZNF260, RGSL1, FBXO9, RO60, ERAP1, LMO2, TKTL1, PTPN21, STAG3L1, PDE7B, RBFOX1, SLC4A10, ERO1B, GBE1, SERINC1, DIAPH3,
ST8SIA6, NKX2-1, CD55, NKRF, PDK4, DIP2C, NEK1, ZNRF2, ITM2B, CLDN18, VNN1, MTMR7, GCOM1, FAM13C, SLCO1C1, CACNB4, STOX1, TMEM33, LYZ, TTLL2, DOCK7, IGF2BP3, CHCHD4, MTAP, SFT2D1,
GAPT, BCL2L11, SNRNP27, HIKESHI, NEURL1, KAT7, PCDH18, RYR2, KDR, SLC4A9, KLHL6, OSGEPL1, VPS53, HS6ST3, SOWAHA, EYS, IFT81, APP, MYH1, MEIOB, ZNF398, RAB40B, TIA1, TMEM80, TTC17,
ADGRF5, DNAJC8, TMEM167B, EIF4A2, SCRN3, DTNA, ABCD4, HIPK1, E2F5, SRBD1, SEC24A, BEX5, VSIG1, POGLUT3, NR1D2, TSPYL1, DLL3, RNF7, MAPK9, ZNF160, SLC24A2, KDM3A, SRR, HIGD1A, DPYD,
ANKRD50, CLEC7A, KCNJ1, MAMLD1, ZNF655, LSM5, MID1, HSDL2, GRIP1, EHHADH, RPL27A, RBM43, RBM44, ANGPTL3, SYNCRIP, TSLIG3A, SKA2, TIGAR, RECQL5, EVI5, DUSP21, DCTN6, TTC8, ATXN7, KHSRP,
BBS5, GATA3, MTFR2, C15orf40, TBCEL, LSM8, SDC2, TPGS2, PDE9A, FRK, PAPOLA, ISLR2, ATP6AP2, PLAAT5, EMP2, ANKRD1, RBMX, EEF1AKMT2, PDE5A, TRDMT1, STRN, MPDZ, ALDH1L2, NID2, SNAPC3,
ZNF347, LARP4B, IGF2BP1, ZSCAN30, EPCIP, ALOX5AP, LACC1, MINAR1, SYPL1, DSE, TRAPPC8, CSF2RB, XRN1, SEMA3E, MAGEA11, AADAT, STRIP2, OGFRL1, PLB1, F8A1, MDFIC, ZNF831, BAAT, DUSP5, ILKAP,
DSG4, CHI3L2, STXBP5, RNF32, NOL4L, BPGM, C11orf16, CXCL5, DCP2, ARMC10, CYP3A4, MTUS1, PLEKHA2, CRISPLD2, SLC17A8, CACHD1, FAM76B, MCHR2, PHF14, CHSY1, LIN7C, DROSHA, EMP1, TAF1C, SEMA3D,
HCCS, TERF1, RGS17, SEMA6D, CHD6, TPRG1, MAGEB18, RSAD2, USP22, PER3, PIH1D2, ARID5B, BMP3, GAP43, CCPG1, RPA2, GLT6D1, MTTP, ZNF714, BKGD, FANCD2, PPFIA1, SNX8, ELMO1, ICA1L,
RAB18, LEPROT, PDZD2, JPH1, REG3A, AKAP5, ZNF829, ARHGEF28, ZBED2, ZNF623, CCDC144NL, TMEM64, DDX46, SORD, TMEM87B, VCPKMT, SGO2, TADA1, BCL3, OR2C3, KAT6A, ICOS, PNN, MDH1B, PTBP2,
PPP6R3, ZNF43, KTN1, PSMF1, NRP2, PRP4K, SPHKAP, HS6ST2, SCN3B, MSANTD2, TRDN, KLHL11, CCND1, IP6K2, DYNLT5, ERLIN2, CXCL6, MTURN, IQCE, JCHAIN, GRIA4, KLHL15, H3-5, ANLN, NR1H4,
ZNF529, EPB41L4B, NEMP2, KRT10-AS1, COTL1, ARG2, TOP2A, MTREX, RBBP8, ACTL10, GPLD1, MCEMP1, NUBPL, ZNF780A, APH1B, PPIL1, SMAD9, COBLL1, MYF6, SLC17A6, GPR155, AKAP12, NDUFB4, PIGX, PDIA5,
OLR1, POFUT2, SNX18, TMED7-TICAM2, H2BC21, TMEM45A, RIF1, BTBD9, BLOC1S6, LARP1B, SVIL, CPEB1, PFKFB3, CYP7A1, PABIR2, FKBP1A, CD109, PRELID2, UBXN2B, BICRAL, CPAP, C10orf88, VPS13A, ZNF563, STAG1,
LYPD6, ZNF397, POU6F1, PRKCH, ECI1, LRRTM3, DST, ALS2CL, PIWIL4, ARHGAP21, KCNB2, C2CD5, PEAR1, FNDC1, TERF2IP, GET4, SPATA2, MAB21L1, ITK, BRWD1, RIMS2, KLF3, MEOX2, DDHD2, PLEKHG1,
CYB5R5, CCL13, ODAM, DAPP1, RALGAPA1, PARVG, GATA6, PLP1, KCNJ16, TASOR, THBS2, UBA2, KIF2A, PIK3R1, SNTN, SRPK2, SLC24A3, SYT13, ZNF273, APBA2, RWDD2B, TERB2, EPHA3, RBMS1, PRDM1,
MTERF1, CYP19A1, FOXE1, FAM120A, TICAM2

Link: http://www.targetscan.org/cgi-bin/targetscan/vert_70/targetscan.cgi?mirg=hsa-miR-4698
